Organism: Saccharomyces cerevisiae S288C
Source: Alliance of Genome Resources disease annotations
Evidence codes: IEA electronic annotation; ISS sequence or structural similarity

Associated genes (9):
- MSH6 (mismatch repair ATPase MSH6): implicated via orthology, IEA based on MSH6 (Hsa), msh-6 (Cel)
- PMS1 (ATP-binding mismatch repair protein): implicated via orthology, IEA based on PMS2 (Hsa)
- RNY1 (ribonuclease T2): implicated via orthology, IEA based on RNASET2 (Hsa)
- MLH2 (mismatch repair protein MLH2): implicated via orthology, IEA based on PMS1 (Hsa)
- MLH3 (mismatch repair protein MLH3): implicated via orthology, IEA based on MLH3 (Hsa)
- MRE11 (MRX complex nuclease subunit): implicated via orthology, IEA based on MRE11 (Hsa)
- MSH2 (mismatch repair ATPase MSH2): implicated via orthology, IEA based on MSH2 (Hsa), Msh2 (Mmu); IEA based on MSH2 (Hsa) | implicated, ISS based on MSH2 (Hsa) PMID:25302077
- MLH1 (mismatch repair ATPase MLH1): implicated, ISS based on MLH1 (Hsa) PMID:19142183 | implicated via orthology, IEA based on MLH1 (Hsa), Mlh1 (Mmu)
- GTT2 (glutathione transferase GTT2): implicated via orthology, IEA based on GSTT1 (Hsa)

Further genes annotated to more specific terms (1):
HNT2

Disease: Lynch syndrome
A syndrome that is characterized by an increased risk for colon cancer and cancers of the endometrium, ovary, stomach, small intestine, hepatobiliary tract, urinary tract, brain, and skin and has material basis in mutation of mismatch repair genes that increases the risk of many types of cancers.
Identifier: DOID:3883
Synonyms: APC-mutation negative familial colorectal cancer; familial nonpolyposis colon cancer; hereditary defective mismatch repair syndrome; hereditary non-polyposis colon cancer; hereditary nonpolyposis colon cancer; Hereditary non-polyposis colon cancer syndrome
Parent terms: is a autosomal dominant disease; is a Hereditary Neoplastic Syndromes; is a Colorectal Neoplasms; is a DNA Repair-Deficiency Disorders
Child terms with annotated genes: hereditary nonpolyposis colorectal cancer type 8 (1); Lynch syndrome 1 (1); hereditary nonpolyposis colorectal cancer type 5 (1); hereditary nonpolyposis colorectal cancer type 2 (3); hereditary nonpolyposis colorectal cancer type 4 (1); hereditary nonpolyposis colorectal cancer type 7 (1)
